Organism: Rattus norvegicus
Source: Rat Genome Database disease ontology annotations
Evidence codes: IMP mutant phenotype; ISO sequence orthology; ISS sequence or structural similarity

Genes annotated directly (12):
- Msh6 (mutS homolog 6): ISO from ClinVar PMID:23621914
- Hdac4 (histone deacetylase 4): ISO PMID:22466704 | treatment, ISO PMID:22466704
- Ifng (interferon gamma): ISO PMID:6432389
- Bik (BCL2-interacting killer): susceptibility, ISO PMID:19898928
- Il6 (interleukin 6): severity, ISO PMID:26851119
- Il2 (interleukin 2): ISO PMID:6432389
- Atm<em1Kyo>: IMP PMID:28007901
- Braf (B-Raf proto-oncogene, serine/threonine kinase): ISO from ClinVar PMID:16439621
- Bax (BCL2 associated X, apoptosis regulator): susceptibility, ISO PMID:19898928
- C8h11orf65 (similar to human chromosome 11 open reading frame 65): ISO from ClinVar PMID:100011; ISO from ClinVar PMID:10023947; ISO from ClinVar PMID:25589003; 22 more
- Bak1 (BCL2-antagonist/killer 1): ISO PMID:19898928
- Atm (ATM serine/threonine kinase): IMP PMID:28007901; ISO from OMIM; ISO from ClinVar PMID:100011; 73 more

Further genes annotated to more specific terms (4):
- Mre11 (MRE11 double strand break repair nuclease)
- Pnkp (polynucleotide kinase 3'-phosphatase)
- Pik3r5 (phosphoinositide-3-kinase, regulatory subunit 5)
- Pcna (proliferating cell nuclear antigen)

Disease: ataxia telangiectasia
An autosomal recessive cerebellar ataxia that is characterized by cerebellar ataxia, telangiectases, immune defects, and a predisposition to malignancy and that has material basis in homozygous or compound heterozygous mutation in the ATM gene on chromosome 11q22.
Identifier: DOID:12704
Synonyms: AT; AT1; ataxia telangiectasia syndrome; Boder-Sedgwick syndrome; cerebello-oculocutaneous telangiectasia; Louis-Bar syndrome
Parent terms: is a autosomal recessive cerebellar ataxia; is a telangiectasis; is a primary immunodeficiency disease; is a Neurocutaneous Syndromes; is a DNA Repair-Deficiency Disorders
Child terms with annotated genes: ataxia-oculomotor apraxia 3 (1); ataxia-oculomotor apraxia 4 (1); Ataxia Telangiectasia Like Disorder (2)
